Disease: Joubert Syndrome 26
Species: Homo sapiens
Database: Rat Genome Database disease ontology annotations
Description: A Joubert syndrome characterized by global developmental delay and cerebellar hypoplasia that has material basis in homozygous mutation in the KIAA0556 gene on chromosome 16p12.
Identifier: DOID:0110995
Synonyms: JBTS26; KATNIP & KIAA0556-RELATED DISORDERS; KATNIP-RELATED CONDITION; KIAA0556-RELATED DISORDERS
Parent terms: is a Joubert syndrome
Evidence codes: IAGP association of genotype and phenotype; ISS sequence or structural similarity

Genes annotated directly (1):
- KATNIP (katanin interacting protein): IAGP from ClinVar; IAGP from OMIM; IAGP from ClinVar PMID:16199547; 5 more
